ARL2-SNX15 (Homo sapiens): relations recorded in curated interaction databases

ARL2-SNX15 interacts with TRIM67 (BioGRID) [PMID 36215168].